Organism: Mus musculus
Source: Alliance of Genome Resources disease annotations
Evidence codes: IEA electronic annotation

Associated genes (4):
- Fcgr4 (Fc receptor, IgG, low affinity IV): implicated via orthology, IEA based on FCGR3A (Hsa)
- Itga2 (integrin alpha 2): implicated via orthology, IEA based on ITGA2 (Hsa)
- Itga2b (integrin alpha 2b): implicated via orthology, IEA based on ITGA2B (Hsa)
- Itgb3 (integrin beta 3): implicated via orthology, IEA based on ITGB3 (Hsa)

Disease: thrombocytopenia due to platelet alloimmunization
Identifier: DOID:1587
Synonyms: auto-immune thrombocytopenia; immune thrombocytopenia; thrombocytopenia due to immune destruction
Parent terms: is a thrombocytopenia
